RBPJ (recombination signal binding protein for immunoglobulin kappa J region)
Homo sapiens, ChEA3 tissue library, upper GI

Content: genes co-expressed with the factor in samples of this tissue

Co-expressed genes (300):
CNTLN SEC61B SLITRK4 UBA52 LCA5 MT-ATP8 CDH7 RPS13 NDUFA11 PLSCR5 TRHDE ZEB2 RP11-153I24.5 EMP3 MTRNR2L12 TCEAL9 ATP5MG SERF2 MT-ATP6 PTGIR RP11-307O1.1 OGN FAU TIMM13 C11orf58
NEUROD2 ZNF542P XAF1 MIER1 RPL11 BRF2 COPS9 RPL3P4 OST4 SERF1A TTLL7 STPG2 ATP5ME DMAC1 IGSF6 MED28 FOXP1 RNF125 RPS15 TMEM176A BEX3 RPLP2 COMMD6 CPB1 RPS27L
RPS14 AC027612.6 PLAGL1 RP11-123C21.2 GPC3 COXFA4 FUNDC2 PCDHB10 S1PR2 TXN2 LMO4 RPL9 MTCO2P11 LYRM4 CBX3P3 RPS25 XRCC2 RPS12 ZNF397 NREP MICOS10 DSEL TMEM216 ATOX1 NSUN5P2
TNR GPM6B TCF21 CTC-479C5.12 MT-ND3 MTATP6P1 UQCR11 DDX18 ZNHIT6 RP11-809N8.5 RPL27 PFDN5 BTF3 ARID5B ZNF385D GUCY1B1 ISOC1 CAMK2B FBXO17 LY6G6D HMGN1 SMIM8 CD63 ZNHIT1 MAB21L3
BLOC1S1 MT-ND6 RBMS3 KCNJ6 GSTM2 BRIP1 SELENOK MTRNR2L11 IL5RA RGS2 PNLIPRP1 CSRP2 RPS4XP21 RGS12 UBE2W ZNF419 RPL24 ATP5PF REX1BD TBCA TPH2 MFAP4 DCTN3 MT-CYB PHF20
GTF2H5 IFI27L2 REXO1L1P PBX1 PCDHGA6 NEUROD1 SNX18P8 RBP1 PCDHB1 ADAMTS12 CDH10 ZNF665 METTL21A RP11-520B13.8 NEDD8 GDPGP1 RPS15A RTL8C AC008810.1 AL135745.1 LAMTOR5 ESF1 SUB1 PMP22 SLFN12L
PARD6B CERKL DNMT3A PRRG3 DACH1 GULP1 MRPL1 SNRPG GABBR2 JOSD2 RHOJ HAMP EIF3F FAM171B SRSF3 NAV3 ZNF302 PMCHL2 RNASEK ASB3 RIC3 AC005281.1 RPL10P5 ZNF391 RP11-38O23.4
MEA1 RPS9 GRAMD4P3 NDUFB8 PSMB10 NEK1 NPM1P40 YAF2 PRKCG C1QTNF3 STMP1 TMEM258 GLT8D2 COX7A1 PRRT2 CPEB1 NDUFC1 COIL ACAA2 GDNF POLR2K P3H1 CABP4 COL5A1 PLAC9
RPS28 RPL38 C17orf107 CNNM2 SYF2 THOC7 GPALPP1 SLC12A5 PHYHD1 PFDN4 DLC1 GARRE1 ANKRD34B RPL36 NUFIP1 LINC02898 MLLT3 OPHN1 SUMO2 COX14 MINAR2 IL17D HCAR1 ANKLE1 MRNIP
GTF3C6 NDUFS5 RDX SVBP LMOD3 PPP2R3C RP11-354K4.1 PLPP3 ZC3H8 HINT1 NEXN KIAA1210 LUM SCYL3 NDUFA3 TRAPPC2 SENP2 FBN2 RGS10 AC109486.1 SRPX ZNF100 PRICKLE1 HTN1 TIMM50
C16orf82 SAG CROCC2 NDUFA6 RP11-307A17.2 MYO9A LCMT2 SLC25A48 CNOT7 SGCD RPL9P8 GFI1B RP11-113I24.1 PRDM5 PLEKHA5 MSR1 CHST5 CACNA1A RPL28 NDUFAF4 HIGD2A PHPT1 KCNH6 SSR4 RPL7P60
HERPUD1 NAP1L1 COL8A1 ATP5F1AP10 LAPTM4A NTF3 CYTL1 ARLN DCUN1D3 RP11-42D20.1 TOMM7 AC145141.1 ATP5F1D GLIPR2 CFC1 ASB8 KRTAP4-16 PPM1N NDUFAF3 N4BP2L2 ANGPT1 MAGED1 ARMCX1 CIRSR SLIRP
